Organism: Homo sapiens
Source: Probes & Drugs

Targets (8):
- ADH1A (alcohol dehydrogenase 1A (class I), alpha polypeptide): inhibitor; drug target
- ADH1B (alcohol dehydrogenase 1B (class I), beta polypeptide): inhibitor; drug target
- ADH1C (alcohol dehydrogenase 1C (class I), gamma polypeptide): inhibitor; drug target
- APEX1 (apurinic/apyrimidinic endodeoxyribonuclease 1): biochemical pActivity 4.35
- CAT (catalase): inhibitor
- KCNH2 (potassium voltage-gated channel subfamily H member 2): biochemical pActivity 4.5
- LMNA (lamin A/C): biochemical pActivity 4.85
- PMP22 (peripheral myelin protein 22): biochemical pActivity 4.42

Compound: FOMEPIZOLE
